Organism: Mus musculus
Source: miEAA, miRWalk Diseases mature

microRNAs (2):
- mmu-miR-494-3p
- mmu-miR-320-3p

microRNA set: Myocardial Ischemia
